Organism: Homo sapiens
Source: GTRD 20.06
Method: at least one ChIP-seq meta-cluster of the factor in the promoter, -1000 to +100 bp from the transcription start site

Bound genes (1413):
ARL8A, ENSG00000235205, AATF, IFT70A, CAPN10, SMG9, TSGA10, AL137003.2, MIR4512, CEP20, GLTC1, DPP9, TRUB2, UQCRQ, SH2D6, TEX30, DAPK2, HRH1, CELP, HSPA1L, CTSE, SIPA1L3, PPP4R3A, UFSP2, MGAT1,
ZNF689, PPP1R9A, ENSG00000257341, EEF1G, AARSD1, AMDHD1, ENSG00000259349, ELL, MIDN, LSM10, NDUFA2, PSEN1, PMEL, PTPN4, AC100778.3, NCKAP5L, TIGD6, BRIX1, PABIR1, OAS1, CDC50A, RNF14, RANBP3, RSPH3, AC051619.6,
CDKN2D, RPAP1, LDLRAP1, NUDCD3, STAP2, PARD3B, AC142472.1, ENSG00000271538, NGRN, DNAJB12, ENSG00000225407, RPS21-DT, WNT7B, TMEM69, FAM47E, FER, ANKRD49, ENSG00000244560, RPS16, ENSG00000258017, MAN2A2, RNA5SP535, RPS6, CDS2, TASOR2,
ILKAP, ZNF460, KCNIP2-AS1, MBL2, MRNIP-DT, ARHGEF37, ENSG00000239523, MIR337, RAD1, LTB4R, ENSG00000223653, KIF22, SPTB, CNKSR1, PNRC2, SLC30A6, ADSS1, C6orf89, CD99P1, CCL3-AS1, CPAP, SCN5A, PAICS, TSLP, MYO5C,
TLE4, THOP1, MUC22, ORAI3, FBXW7, ARMC2, CRIP1, FKBP11, NAGK, THRAP3, ZFTRAF1, ACVR1, RETREG1, HOXB3, RANBP3-DT, MAGI2, EFHB, ENSG00000258952, RPL27A, AC010761.2, PPP3CA, MLH1, ENSG00000260274, PAPOLG, ERG28,
VEPH1, IMP4, SMC2, NDST2, HOXC-AS2, VWA8-AS1, MIR4482, OGA, LARS1, ANAPC13, METTL18, EXOSC4, NMT2, NMI, GABARAPL1, XRRA1, OSER1, ZCCHC9, GPR108, TRIM71, WDR13, ERI2, RRP36, ALDH2, PWWP3A,
C18orf32, ACTN4, PPP6R2, BLOC1S6, AC010680.4, PIK3AP1, PRR3, SREK1, ATP5MC2, AC078880.4, TMEM125, LRTM2, SH3BGRL2, LRRC14, PPIL3, POR, CNN3, EXOSC2, AC025262.1, BLTP2, SLC18B1, ZNF217, PTPN5, C1orf50, GPT2,
RAB30, MCEE, ENSG00000270177, CCDC38, MRPS28, ABCA3, ENSG00000141979, CDKN2B, ARL6IP1, GPSM3, SFXN5, SLC30A5, LYRM1, CTNS, DDX41, LYSMD3, APMAP, ADD3, HS3ST1, C11orf58, MRNIP, H4C5, FLI1, ENSG00000253917, LOC107986277,
NCBP2, ZNF425, LEMD3, ZW10, TPM1, LHX5, TRIM23, TMEM232, RPLP0, ATF5, PROSER3, MSH6, ENSG00000267282, ACTMAP, PDCD10, AC068473.5, UNC13B, IL4I1, GSTO2, ENSG00000270136, PRPF40B, INF2, MRTFA, CATSPERD, TRAF4,
BMP1, MTHFR, MADD, CACNB2, NUP62, GSE1, AL137009.1, NR2C2, RNF32, BX284668.6, SPATA2, FAM135A, WDR11, ERCC1, SLC30A6-DT, CBX1, BRME1, RPS24, NR4A2, AP000347.2, EIF1, ENSG00000258959, FAAP24, ABHD10, ENSG00000277509,
RILPL2, FITM2, POLR3C, OVCA2, TDRD3, LINC01635, KLHL42, TP53I3, PTPN2, LONRF3, RBM14, SNAPC3, LOC105371430, SYNGAP1, MAN2C1, KCTD21, VTI1B, TTC4, THAP12, PTMS, AC008438.2, LINC00543, TRIM52, POU6F1, CCDC77,
ALKBH7, TP53RK, ASH1L, GPRC5C, NLGN1, CACUL1, SP8, MROH2A, KCTD10, ZNRD2, SCAPER, SLC25A35, ZMYND10, RBM39, FBXO34-AS1, SMARCC1, LARS2, ENSG00000186301, TCF20, FDXACB1, SEC23A-AS1, ENSG00000272772, TSPAN18-AS1, ANAPC7, RTF2,
ABTB2, ENSG00000124224, TAF15, MIR3973, MAPK6, MNS1, HIVEP3, TSEN34, NAA60, TIAM1, ENSG00000258474, RNASEH2B, RHOQ, MRE11, ENSG00000224505, CHMP4A, P3H1, BATF2, UBXN4, B4GALNT3, PPP1R15B, CFAP58-DT, CCT8, MIS18BP1, ZBED5-AS1,
SECISBP2, AL138831.1, NOSIP, OSBPL11, LARP1, CFAP68, GCN1, PIERCE2, NBEAL1, ENSG00000116957, AC091212.1, GTPBP3, CABLES1, ATMIN, CAPN1, SEC22A, TRAPPC3, DUS1L, PURB, SYCE2, FBF1, METTL17, ELOVL7, ENSG00000254027, BNIP1,
FGR, AC027281.1, ARFIP1, AC022364.1, AL513211.1, SNORD26, SOS2, SP4, PPP2CA, RAG1, ENSG00000273291, PIP4K2B, PABPC1, ENSG00000283580, STT3B, DHX34, DDOST, SLC25A42, SLC3A2, ENSG00000272525, CSNK1G1, TMCC3, AC016405.2, UQCRFS1-DT, DMWD,
PPP2R3B, ACKR2, ACCS, NIF3L1, GSAP, MTF1, FAM219A, UBE2D3, ENSG00000248925, OTUD7A, H3C12, ENSG00000188185, ENSG00000279591, AC130415.1, CNEP1R1, CRNKL1, ENSG00000258539, C1orf226, ENSG00000250145, TNFRSF1A, PDK1, COX14, PEX3, PHF23, KCNK1,
CDCA3, GOLIM4, TXNL1, LOC105374796, CEP63, SLC43A1, EEF1AKMT2, MANF, RASSF6, SLC33A1, IRF6, RBCK1, AC021483.2, WDR12, PSMB8, UBR4, ADAT2, ENSG00000275294, ATXN7L1, CFAP61, PTPRN, DCBLD2, FBXO45, SOX2-OT, LINC02280,
METAP1D, SENP3, PAX2, LOC101929538, TMX3, SNX5, AC007333.2, HSDL2, RAI14, RAB30-DT, DNAJC21, SAMD4B, TRABD-AS1, SLC52A3, AC074032.1, JPT1, CRYM, MIR3646, AC245052.1, SEPTIN9, ENSG00000229862, AL161937.1, CLINT1, HOXB-AS3, CEP135,
ZC3HC1, MRPL17, TRIM36, UQCRFS1, AC069222.1, AP1M2, IL11RA, AHSA1, SCAMP3, ENSG00000228737, TRIM32, SNRPB, AKAP13, SAMTOR, GDF9, TNK1, ABCB9, APEH, AP3D1, C19orf48P, CLVS1, TUBGCP6, ABCA17P, DGKH, CRTC3-AS1,
PARL, COA6, YWHAQ, GGA1, ENSG00000249747, NFRKB, RN7SL62P, OTP, AC005160.1, RABEP2, INTS6, ENSG00000279443, CCDC146, CEP89, LRRC1, TMA7, NGLY1, FOXP1, EXO1, AC107993.1, SH3TC2-DT, INO80C, FANCA, BSDC1, AC084125.1,
PLAAT2, NUP50-DT, OXSM, NMT1, INKA2, CETN2, CIAPIN1, SERPINI1, AHCYL2, CAND1, RPL37A-DT, AL133387.2, ENSG00000261002, APLP2, UBE2CP2, PODNL1, NDUFA7, QARS1, PHYKPL, SESN3, KCTD17, CHAC1, GFER, AC005486.1, MIR4662A,
FIRRM, CROCCP2, FRA10AC1, LINC02372, CDCA7L, USP8, DUSP19, TPR, ZBTB40, AC090739.1, RITA1, ENSG00000281501, SALL4P5, CTSA, VMA22, CREBZF, IFT81, TMED3, CALU, ABLIM2, KTN1-AS1, MBD4, ZFYVE27, ENSG00000233672, CHD2,
NIT1, RPL37A, S100A16, ACAT1, FAHD2A, AC090826.2, ENSG00000227492, NHP2, RPL21P55, ENSG00000234356, ZNF503, PKP4, CISD3, RGL4, ZNF410, ENSG00000260342, LINC01275, PTPRU, MIR6089, ENSG00000279407, COQ8A, PCBP2, COQ4, TSTD3, BNIP2,
CCDC28A, Metazoa_SRP, ZBTB35, MARVELD3, AP1G2, ENSG00000260233, FICD, OS9, RO60, MCCC2, CD101-AS1, ITGA3, KCTD13, MGME1, SYN2, RNF115, NIP7, MIR3167, PMPCB, TTF2, ENSG00000275015, SSBP1, NPM1, BCAS3, SNORD27,
ANO2, DHCR7-DT, RNF32-DT, ABR, ARPC3, THAP11, PGRMC2, ENSG00000231467, ZNF503-AS2, L3MBTL2, ENSG00000251279, PGAP4, GPD2, RPS9, RN7SL149P, MIR4757, NCBP2AS2, SUPT5H, DNAJC6, ATP5MJ, TBC1D19, INTS9, SACM1L, GFM1, OAZ2,
ATP6V1G1, DCUN1D3, LSM1, TTC41P, SPAG4, TACC2, GHDC, PDCD6IP, ADD3-AS1, KIF5B, SHPK, ABCB8, TCP1, LUC7L2, ELP3, MTA2, CDC123, NMNAT3, MBD5, C14orf119, DHRS4-AS1, RBM48, STARD9, SLC38A1, STARD10,
CEP290, TBC1D9B, ZNF322, MCF2L, AMOT, GPR63, RBM18, ZC3H8, PLEKHA7, SLC25A3, FBXO8, EMSY-DT, TM4SF5, EIF2AK1, TSC22D1-AS1, NUDT5, NDUFS8, SRPRA, ZIC4, SUGP1, AC121757.1, TOMM34, MDFIC, SLC25A10, OSBPL8,
LIAT1, SPACA9, ARHGEF2-AS2, FAM86EP, NR2F1, DHX38, PNISR, U2AF2, IL16, ATP23, CDK4, NEU3, MCM9, ATG5, LOC100652758, BCDIN3D-AS1, AL139288.1, HERC4, AC104662.2, LINC00667, CCDC57, BLOC1S2, C2CD2L, RPL23AP79, TOB1,
ITSN1, ANO1, AC092802.2, HNRNPH1, SLC26A6, CHUK, EIF2AP4, PDE7B-AS1, ARF3, SKIC3, TERF2, TRIP10, MECOM, MEI1, PRSS35, CLIC4, STX3, LMNB1-DT, LINC02026, SPG21, SPTAN1, AC007881.3, MPZL2, PCBP3, TRIM31,
RAD23A, SCARF2, PTPN18, AC090970.2, MAU2, LRP6, LRRC17, OXLD1, TMEM30A-DT, PUM2, CDIN1, BHLHE40, DHX57, CDK11A, MPHOSPH10, HEXIM2, ANKUB1, THBS4, CTDP1, CSF3R, ADIPOR1, CASC3, CANX, DAPK1, PFDN2,
HERC6, DELE1, LOC101926907, VRK2, PKD1, AL442128.2, FGFBP3, APPBP2, CLDN16, CDC14A, MCCC1, COG8, SCRN1, ZNF70, MXI1, NDC80, GZF1, IFT122, ENSG00000216775, STARD7, TUBA1B, RNU4-1, DBIL5P, ENSG00000272617, SOX6,
LOC101929297, PISD, MTND3P6, ENSG00000280560, CTDSP2, MT1P3, ATG10, MCRS1, TAPBP, INO80, OSGIN1, EPHB2, ENSG00000262304, CCPG1, XRCC5, PDIA4, HSPA1A, GOLGA5, PIH1D2, GSS, ARHGEF2, ODAD3, UROD, TSN, RN7SL399P,
ZNF786, GANAB, RHBDD3, SMARCD3, CHEK2, LINC01416, PRKCSH, INSIG2, IK, PPAT, MIR616, SNORD25, ALDH1A2, NFE2L2, WEE2-AS1, LONP1, PRDM10, COX6C, POLK, G3BP1, CDC14B, GVQW3, AC008764.6, ENSG00000230477, SOCS2,
ENSG00000229155, ZDHHC7, RABL6, GRM4, NDUFA6-DT, AC020909.3, VSTM2A, ARRDC3, RAPGEF3, MTCO3P12, GTPBP2, INCENP, FAM151B, PDCD6, TP53BP1, PEAK1, POMK, ALAD, ITGB3BP, CHERP, POP1, PKN1, AOAH, SLC36A1, TAF1B,
NKAPD1, LZTFL1, KIFC1, KCNH5, GNS, EPM2AIP1, ANKRD46, MSL2, PER1, LPO, FGFR1OP2, DDX1, ZNF213-AS1, MED26, MRPS27, Y_RNA, MRTFB, AMN1-AS1, EMC1-AS1, NXT2, LOC124900528, AL512380.2, MRPL39, TMEM62, ENSG00000167774,
CYSTM1, M6PR, GCKR, PDCL3, UBXN2B, USP34, LAMA1, HACD2, IRF5, MRPL44, ENSG00000272822, ESRP2, MPI, MARCHF3, SNRPA1, BCL2L13, MEIS3, NUP85, AC242426.2, ENSG00000273341, CDK13, MTX3, RNF141, TMEM97, CMPK2,
RPL36, CCDC87, ENSG00000271853, ENSG00000267321, SELENOI, ALKBH6, PFKL, ENSG00000244167, MSL3, HOMEZ, DLG1, AC021739.2, RBPJ, DENR, COPB1, EWSR1, ENSG00000227036, ENSG00000260774, SEPSECS, ANAPC5, TMTC3, ENSG00000257404, SEC23A, KIAA1328, MEST,
DDX54, ITGB1-DT, TIGD4, ACAA2, SLC25A46, P3H3, HSCB, LOC124900275, C12orf60, ENSG00000227775, MTBP, MLST8, SRP72, ZMPSTE24, NQO2, MAN2A1, PXN-AS1, TTLL5, INTS13, PJA2, EPCIP-AS1, TXNL4B, PCNA, LRP1, SUN1,
ENSG00000259943, GCHFR, CHTOP, RPSAP31, RN7SL217P, N4BP2L2, ZNF200, ZZZ3, MARK2, IFI27L1, BCL10, FAM47E-STBD1, AC136475.7, PNLIPRP1, AQP2, ACADM, DDX59, KDM2A, SYDE2, PLEKHF1, PAM16, ANKRD63, SNX1, ATP6V1E2, SCAT1,
ICAM2, FEM1B, PIH1D1, ENSG00000254678, RHBDF2, ARHGEF26, NOLC1, PGM2, ENSG00000249942, ACTA1, ENC1, NRN1L, MIR665, PRDM10-DT, ENSG00000248275, GCNT3, ATP1B3, SNHG1, BLTP1, TRBV20-1, EFCAB7, ENSG00000275674, CLK3, AK1, AC090527.3,
DNASE1L3, CCDC127, ENSG00000271784, FOXP2, LOC101927572, ZDHHC5, TGFBR3L, JUN, ANKRD10, SIN3A, RPL37, PLA2G6, CCNI, SLC8B1, RNF34, GLIS3, ENSG00000177738, KDM1A, PHYHD1, ASCC2, TXLNG, TBCK, ZNF358, AL160408.2, SLC52A2,
ADGRE2, BSN, ENSG00000260170, TPGS2, AC112236.2, MGMT, AMN1, PHOSPHO1, PLEK2, GRAMD2B, RTKN, MRPL55, PYM1, PRR11, TXLNA, TRAF6, AC083880.1, TECR, H2BC3, MFSD11, ENSG00000267827, KLRG1, RPUSD4, MAPK6-DT, CDKL1,
ASCL5, BRAT1, HNRNPH3, TTLL3, GARRE1, CPEB2, FOXRED1, ABCF2, CCDC91, BAG4, TMEM60, GSPT1, AC005759.1, IVD, ENSG00000255354, SLC43A2, RAF1, UPP2, AL391834.1, ST13, KRABD1, ACSS2, ITGB1, C12orf57, AC114730.1,
BCL9, SRSF2, SPCS2, TLN1, KPNA4, RNF40, NADK, NPL, SUCO, AL078590.1, RTTN, CFAP119, POLD2, CIAO2A, SNRPD2, EEF1A1, SH3TC2, DHX8, RFXAP, WDR53, WDR47, CCDC124, TEFM, RNU6ATAC27P, VIPAS39,
RSBN1, FUT8, F12, MIDEAS, ENSG00000234816, ALDH16A1, CKMT2-AS1, PLEKHA6, AC016735.1, KRT8, CRYZL1, VSNL1, AC011445.2, AC136475.5, DDR1, SERTAD3, AC008622.2, CENPT, DMRT2, CCDC51, ZNF836, ABHD11, MED18, SMG7, SCAF11,
GAU1, ATP6AP2, IRAG1-AS1, ARHGAP26, CFAP96, EDC4, AC009159.2, ALAS1, CDC73, NRXN2, HIBCH, ENSG00000236349, FBXO34, RFX2, DNMT1, ENSG00000267676, NICOL1, IL5RA, SNRPE, DHCR7, PSMC3, ARHGAP17, EIF4E3, DRAM1, C2CD3,
RNU5D-1, CNOT12, LINC00339, ENSG00000280032, FAM107A, KAZALD1, RBM3, RGS3, AC079305.1, MRPL18, USP32, LMTK2, EBLN3P, NUDC, TCTN1, AC099329.2, CYFIP1, RNU1-23P, TXN2, SIRAL1, SNAP23, ZNF324, DIP2B, RAB3A, SGCA,
MTND4LP3, LIFR-AS1, F2RL1, QPCTL, LINC02105, FAN1, RN7SL2, WDR87, CENPC, RNU2-19P, RNU6-312P, ENSG00000270549, NOP16, ARHGEF26-AS1, PEX19, LHFPL2, HEATR3, TMUB1, KCTD6, AKAP9, CCS, TXNDC12, RPS15, USP34-DT, LINC00926,
ENSG00000248727, TRAPPC13, ENSG00000279074, AL121761.1, ENSG00000280331, LIMK2, AC019254.1, SNAPC5, ZNF775, SPATA4, MPND, HOPX, DNAJC28, GATC, ENSG00000258465, SUMF2, MBOAT7, DNAI1, NSUN6, ENSG00000261496, AC009511.2, DGKA, FBXL6, C2orf15, ZDHHC13,
CDK20, SNRPA, ATP5F1D, OR52W1, FOSB, DDX24, HOXC6, GAPDH, UFC1, ENSG00000145391, RPN1, LRFN4, LINC00240, CPEB2-DT, AXDND1, LOC105370061, CCDC102B, BMS1, KLK10, PITX2, AL627171.1, PIK3R1, ZNHIT6, NRDE2, HNF4G,
NR3C1, PSMD3, DNM2, PLEKHG6, ALG1, LOC101927344, BCAN-AS2, MRRF, EML6, HAPSTR1, RGS2, ADAP2, FAM91A1, KANSL2, MIR5695, TRPC4AP, SRP9, DDX3X, NPAS1, AL596244.1, PPP1R16A, CREBRF, TMEM132A, BOC, RHOC,
CCDC197, SNRNP200, PHTF2, NFX1, GANC, RPS28, RPL32, TREX1, SLC35H1, ADK, LINC03146, DPY19L4, TRIM11, ENSG00000236008, TPX2, CFAP410, NFATC2IP, DAZAP1, PA2G4, COMMD8, WBP11, TOMM40, CSNK1A1, LINC03064, OSER1-DT,
BTF3, TRIP11, ZBED5, ODR4, LPCAT1, HYOU1, BRIP1, LINC01558, MAP1A, TTC13, C1QTNF1-AS1, TRIAP1, CERS5, DCAKD, LITAF, AC115618.1, SPNS2, ZNF672, PAXBP1, USP35, ENSG00000230530, DUSP12, HEATR1, TSPAN31, SLC22A23,
LOC124900559, UBXN8, RPRD1A, PCCB, ENSG00000184220, ADGRF3, RNU6-1122P, AC093904.1, MIR140, TTC32, MLEC, XPNPEP3, FIS1, SLC5A4-AS1, HEXIM1, POLR2K, MPV17L2, HNRNPU, CDHR3, ENSG00000276100, LRRC57, ST7-OT4, HNRNPC, MOK, ELAC2,
DNAJB1, ENSG00000249112, KATNB1, TICRR, MRPL13, HACL2, GRK6, DNAL1, SDHA, ENSG00000249266, ENSG00000245552, PFN2, CCDC137, NSDHL, ENSG00000232663, FAM151B-DT, PSMD9, ZBTB16, PGS1, ACAD10, LMNB1, EMSY, GNL1, RNF20, BLM,
USP45, FAM167A, MICOS10, SLC50A1, LGALS4, KAZALD1-DT, NUP50, MIR942, GEMIN4, NCAPH, ZBTB45, MT1G, REL-DT, MRPL4, HMG20A, RIDA, MORN2, RAB5B, TOB1-AS1, SNRNP70, AP002433.1, LINC01559, HCP5, NIM1K, HYAL3,
CCNH, PDCD2, ZHX2, PSMB9, CERT1, TPD52L1, USE1, SERTAD2, AC079447.1, MXD1, MIR5197, RPRD2, CFAP58

Factor: ID1 (inhibitor of DNA binding 1)
